# CXXC5 (CXXC finger protein 5)

Organism: Homo sapiens
Source: ChEA3 tissue library, brain
Content: genes co-expressed with the factor in samples of this tissue

Co-expressed genes (300):
TLE5 NRXN2 GRINA FKBP8 PPP2R5B GABRD MTSS2 WBP2 GDI1 STMN3 KLC2 PIP5K1C SLC22A17 GRK2 MAPRE3 SPOCK2 AJM1 MAPK8IP1 DAB2IP CDH22 TUBB4A TMEM59L DNAJB2 APBB1 RHOB
ATP6AP1 ABHD8 MAPK8IP2 SEZ6L2 MAPK8IP3 NAPA IGSF8 ITM2B APLP1 SLC8A2 ATN1 NFIX PRRT2 ABTB1 AGAP3 CLIP3 GPR162 IQSEC3 CLSTN3 KCNC3 CADM4 ALDOC SUN2 CD81 NPDC1
SCAMP5 EEF1A2 CAMTA2 SCN1B SCAF1 GRIN2C SNCB CRTC1 SCRT1 PSAP FAM131B CAMKK2 SHISA4 ATP6V0E2 CAMK2B PHYHIP REEP2 PRRT1 NDRG2 CSDC2 CLIP2 RP5-1187M17.10 FAIM2 PTPA ARHGAP23
LRRC4B RBFOX3 CLPTM1 ATP6V1G2 TMCC2 CPLX1 ASPNAT ADGRL1 HCN2 NR1D1 CTSF TMEM151B YPEL3 SBF1 CACNG7 CIC GNAS CBX7 BRSK1 PDZD4 TOM1L2 DLG4 CEND1 PRR35 IRF2BP1
ADAM11 TNXB ITPK1 SPOCK1 HPCAL1 ACAP3 NPTX1 MAP1LC3A NXPH3 SYN1 ZNF358 BSG GSK3A KLHDC3 KNDC1 GNB1 CLSTN1 NEURL1 THRA PRKACA KIFC2 SAMD14 TOLLIP USF2 CAMK2N2
ATP6V0C FXYD1 HID1 ABCA3 TNFSF12 NISCH SH3GLB2 STX1B ZER1 NDRG4 SYNGR1 B4GAT1 ENO2 TSPAN9 HRH3 MLF2 CPLX2 EVI5L BTBD2 MAP4 ASPHD1 SHISA8 GOLGA7B ROGDI BEGAIN
ATP1A1 SRCIN1 PTGDS RAB3A ARHGEF25 GNAO1 ITM2C GALNT9 KCNC1 DUSP8 MEF2D CBLN3 ATP1A3 RUSC2 HR ANAPC2 SKI DNAJC5 KCTD2 NHERF2 GGT7 NUCB1 PPP1R9B RHBDL1 CTIF
TEF CEP170B PKD1 SV2A PDIA2 INPP5J DPP7 PALM DIRAS1 HDAC5 TNK2 MTCH1 CD99L2 CHGB GRM4 SLC25A22 KIF1A SIRPA TMEM240 CRYAB NYAP1 SEMA3G MT-ND3 CADM3 FLOT1
PEA15 LMTK3 PVALB ATP13A2 TLE2 TMEM151A PANX2 MINK1 FBXL16 ABCA2 DMTN ARF3 IQSEC2 SEPTIN5 PRKAR1B SLC17A7 LGI3 PCSK1N GABRA6 PLD3 JPH3 MGLL STXBP1 GIT1 ZBTB4
UNC5A BIN1 PNPLA6 CA11 RUNDC3A PCDHGC3 LMTK1 MT-ND4L ATP1B2 NCDN CNTNAP1 PPFIA3 SPRYD3 IQSEC1 ST6GALNAC6 PRKCG BCL6 DGKZ KCNJ9 ADORA1 TTC9B MAP3K10 RUSF1 ADGRB2 GAS2L1
DOC2B PLEKHM2 LYNX1 MEGF8 SLC12A5 MCF2L RNF187 PPP1R12C GDF1 CHRD KCNK1 SLC25A23 SLC6A7 TP53INP2 FBXO44 TMEM63C DNM1 SNN PACSIN1 L1CAM SEPTIN4 RASD1 JPH4 NBL1 ARHGEF17
CTSD VAMP2 PLK5 AP2A1 RGS11 AGT LCN8 SNPH GABBR1 MT-ND1 TUBA4A HK1 PSD DKK3 MDGA1 PRKCZ ABLIM3 ARHGDIA KCNAB2 SLC22A31 TPCN1 GNG13 NFIC NDRG1 GPRC5B
